GO term: CDP-diacylglycerol-inositol 3-phosphatidyltransferase activity
Species: Xenopus laevis
Database: Gene Ontology annotations
Description: Catalysis of the reaction: myo-inositol + CDP-diacylglycerol = 1-phosphatidyl-1D-myo-inositol + CMP + H+.
Identifier: GO:0003881
Synonyms: phosphatidylinositol synthase activity
Parent terms: is a CDP-alcohol phosphatidyltransferase activity
Aspect: molecular function
Evidence codes: IEA electronic annotation

Genes annotated directly (1):
- cdipt.L (CDP-diacylglycerol--inositol 3-phosphatidyltransferase L homeolog): enables, IEA
